Gene set: Acute monocytic leukemia
Species: Homo sapiens
Database: Enrichr library DisGeNET
Set type: genes associated with a disease
Resource: https://www.disgenet.org

Genes (77):
ABCC1 ABI1 ADAM10 ALL1 ARHGAP26 BABAM2 CAB39L CADM1 CASP1 CCL2 CCR7 CCR9 CD163 CD44 CHPT1 CREBBP CSF2 CX3CL1 CXCL8 DHDDS DNMT3A ELANE ELL EP300 EPS15
ETS1 F3 FANCB FLT3 GORASP1 GPHN HMGB1 IL18 IL1B IL2 IL2RG KAT6A KMT2A MALAT1 MAPKAP1 MARCKSL1 MCL1 MECOM MIR382 MLLT10 MLLT3 MMP14 MMP2 MPO MSR1
MYO1F NCAM1 NFKB1 NME1 NPM1 PAX5 PHF6 PLA2G4A PTPN11 RELA RPTOR RUNX1 RUNX1T1 SPP1 SYT1 TFRC THBD TIMP2 TNF TNPO1 TP53 TXN VCAM1 VDR VEGFA
WLS WNK1
